Set: LINC01840
Species: Homo sapiens
Database: Enrichr library lncHUB lncRNA Co-Expression
Set type: genes whose expression correlates most with the named gene across public RNA-seq samples
Resource: https://amp.pharm.mssm.edu/lnchub/

Genes (100):
PKP2, COX19, CASP6, MANSC1, ALDH18A1, ZNF511, SRPK1, LHFPL5, NOXO1, BCL2L15, RPIA, MARS2, PLPP2, PPP1R14D, KCNN4, FFAR4, WNK2, PPA1, SATB2, EPS8L3, TSPAN8, SMIM33, TPRN, HOXB9, FUT5,
CDX1, SLC12A2, HEPH, TMEM63A, GPR35, PTPRO, LGALS4, AXIN2, ASCL2, GMDS, DFFB, LRRIQ4, TRIM15, ATP2C2, DCTPP1, ENTPD6, EPHB3, OLFM4, C9orf152, FUT3, TMEM238L, SPMIP10, FAM120A2P, LHFPL7, STYXL2,
SAXO5, RUBCNL, FERMT1, HUNK, VIL1, AIFM3, CDX2, ACSL5, REPIN1, PDSS1, EPCAM, SLC26A6, POF1B, CEACAM5, FAM3D, TFF3, GPSM2, SOX9, GUCY2C, EPB41L2, MYO7B, SAPCD2, SLC35E4, C5orf52, BCL2L14,
ETS2, MISP, ST14, CDH17, TOX3, R3HDML, EPHB2, CCL24, PIGR, CDCA7, LFNG, MNX1, DPEP1, ADAP1, GAL3ST2, VWA2, NOX1, CDHR1, CLCN2, RNF43, ATP10B, SLC5A1, TRABD2A, ANKS4B, GPA33
